THAP1
Homo sapiens, miEAA, NPInter mature

microRNAs (69):
- hsa-miR-4263
- hsa-miR-498-5p
- hsa-miR-607
- hsa-miR-187-3p
- hsa-miR-579-3p
- hsa-miR-181a-3p
- hsa-miR-1237-3p
- hsa-miR-1185-5p
- hsa-miR-224-3p
- hsa-miR-190b-5p
- hsa-miR-576-3p
- hsa-miR-1305
- hsa-miR-320c
- hsa-miR-466
- hsa-miR-181d-5p
- hsa-miR-196b-3p
- hsa-miR-320b
- hsa-miR-29b-1-5p
- hsa-miR-526b-3p
- hsa-miR-320a-3p
- hsa-miR-27b-3p
- hsa-miR-545-3p
- hsa-miR-188-3p
- hsa-miR-581
- hsa-miR-4303
- hsa-miR-34b-3p
- hsa-miR-548j-5p
- hsa-miR-877-3p
- hsa-miR-548n
- hsa-miR-551b-3p
- hsa-miR-450b-3p
- hsa-miR-23b-3p
- hsa-miR-34c-3p
- hsa-miR-1263
- hsa-miR-22-3p
- hsa-miR-26b-3p
- hsa-miR-1244
- hsa-miR-3201
- hsa-miR-521
- hsa-miR-181b-5p
- hsa-miR-130a-3p
- hsa-miR-147b-3p
- hsa-miR-103a-2-5p
- hsa-miR-181c-3p
- hsa-miR-520g-3p
- hsa-miR-522-3p
- hsa-miR-23a-3p
- hsa-miR-491-3p
- hsa-miR-4262
- hsa-miR-769-3p
- hsa-miR-150-3p
- hsa-miR-520h
- hsa-miR-639
- hsa-miR-34a-3p
- hsa-miR-876-5p
- hsa-miR-3132
- hsa-miR-320d
- hsa-miR-221-3p
- hsa-miR-559
- hsa-miR-222-3p
- hsa-miR-544a
- hsa-miR-4273
- hsa-miR-130b-3p
- hsa-miR-138-2-3p
- hsa-miR-655-3p
- hsa-miR-154-3p
- hsa-miR-548v
- hsa-miR-190a-5p
- hsa-miR-9-3p
